Organism: Danio rerio
Source: FishEnrichr library Phenotype GeneRIF
Set type: genes linked to the term through PubMed papers that mention both

Genes (12):
- mdka (midkine a)
- gdf6a (growth differentiation factor 6a)
- ctnnb1 (catenin beta 1)
- rarab (retinoic acid receptor, alpha b)
- insm1a (INSM transcriptional repressor 1a)
- med12 (mediator complex subunit 12)
- rxrga (retinoid x receptor, gamma a)
- stat3 (signal transducer and activator of transcription 3 (acute-phase response factor))
- tbx2b (T-box transcription factor 2b)
- opn1lw2 (opsin 1 (cone pigments), long-wave-sensitive, 2)
- opn1lw1 (opsin 1 (cone pigments), long-wave-sensitive, 1)
- her4.2 (hairy-related 4, tandem duplicate 2)

Gene set: retinal rod cell differentiation
